Gene set: PMC6886244 F1
Species: Homo sapiens
Database: Enrichr library PFOCR Pathways 2023
Study: PMC6886244
Set type: genes read from a pathway figure of a published paper
Resource: https://pfocr.wikipathways.org/

Genes (23):
- ALG12 (ALG12 alpha-1,6-mannosyltransferase)
- ALG13 (ALG13 UDP-N-acetylglucosaminyltransferase subunit)
- ALG2 (ALG2 alpha-1,3/1,6-mannosyltransferase)
- ALG5 (ALG5 dolichyl-phosphate beta-glucosyltransferase)
- CAD (carbamoyl-phosphate synthetase 2, aspartate transcarbamylase, and dihydroorotase)
- CMAS (cytidine monophosphate N-acetylneuraminic acid synthetase)
- DOLK (dolichol kinase)
- FCSK (fucose kinase)
- FPGT (fucose-1-phosphate guanylyltransferase)
- GALE (UDP-galactose-4-epimerase)
- GALT (galactose-1-phosphate uridylyltransferase)
- GFUS (GDP-L-fucose synthase)
- GMDS (GDP-mannose 4,6-dehydratase)
- GMPPA (GDP-mannose pyrophosphorylase A)
- GMPPB (GDP-mannose pyrophosphorylase B)
- GNE (glucosamine (UDP-N-acetyl)-2-epimerase/N-acetylmannosamine kinase)
- MPI (mannose phosphate isomerase)
- NANP (N-acetylneuraminic acid phosphatase)
- NANS (N-acetylneuraminate synthase)
- NGLY1 (N-glycanase 1)
- PGM3 (phosphoglucomutase 3)
- PMM2 (phosphomannomutase 2)
- UGP2 (UDP-glucose pyrophosphorylase 2)
